microRNA set: 24499489
Species: Sus scrofa
Database: miEAA, miRBase Pubmed precursor

microRNAs (278):
ssc-let-7a-1, ssc-let-7a-2, ssc-let-7c, ssc-let-7d, ssc-let-7e, ssc-let-7f-1, ssc-let-7f-2, ssc-let-7g, ssc-let-7i, ssc-mir-1, ssc-mir-100, ssc-mir-101-1, ssc-mir-101-2, ssc-mir-103-1, ssc-mir-103-2, ssc-mir-106a, ssc-mir-107, ssc-mir-10a, ssc-mir-10b, ssc-mir-122, ssc-mir-124a-1, ssc-mir-124a-2, ssc-mir-125a, ssc-mir-125b-1, ssc-mir-125b-2,
ssc-mir-127, ssc-mir-1271, ssc-mir-128-1, ssc-mir-128-2, ssc-mir-1285, ssc-mir-129a, ssc-mir-129b, ssc-mir-1306, ssc-mir-1307, ssc-mir-130a, ssc-mir-130b, ssc-mir-133a-1, ssc-mir-133a-2, ssc-mir-1343, ssc-mir-139, ssc-mir-140, ssc-mir-142, ssc-mir-143, ssc-mir-145, ssc-mir-146b, ssc-mir-148a, ssc-mir-148b, ssc-mir-149, ssc-mir-151, ssc-mir-152,
ssc-mir-15a, ssc-mir-15b, ssc-mir-16-1, ssc-mir-16-2, ssc-mir-17, ssc-mir-181a-1, ssc-mir-181a-2, ssc-mir-181b-1, ssc-mir-181b-2, ssc-mir-181c, ssc-mir-181d, ssc-mir-183, ssc-mir-1839, ssc-mir-184, ssc-mir-185, ssc-mir-186, ssc-mir-18a, ssc-mir-190b, ssc-mir-191, ssc-mir-192, ssc-mir-193a, ssc-mir-196b-1, ssc-mir-196b-2, ssc-mir-199a-1, ssc-mir-199a-2,
ssc-mir-199b, ssc-mir-19b-1, ssc-mir-19b-2, ssc-mir-204, ssc-mir-205, ssc-mir-206, ssc-mir-20b-1, ssc-mir-20b-2, ssc-mir-21, ssc-mir-210, ssc-mir-219a, ssc-mir-219b, ssc-mir-22, ssc-mir-221, ssc-mir-222, ssc-mir-2320, ssc-mir-23a, ssc-mir-23b, ssc-mir-24-1, ssc-mir-24-2, ssc-mir-26a, ssc-mir-27a, ssc-mir-27b, ssc-mir-28, ssc-mir-296,
ssc-mir-299, ssc-mir-29a, ssc-mir-29b-1, ssc-mir-29b-2, ssc-mir-29c, ssc-mir-30a, ssc-mir-30b, ssc-mir-30c-1, ssc-mir-30c-2, ssc-mir-30d, ssc-mir-30e, ssc-mir-320, ssc-mir-323, ssc-mir-324, ssc-mir-326, ssc-mir-328, ssc-mir-331, ssc-mir-338, ssc-mir-339-1, ssc-mir-339-2, ssc-mir-340-1, ssc-mir-340-2, ssc-mir-342, ssc-mir-345-1, ssc-mir-345-2,
ssc-mir-34a, ssc-mir-34c-1, ssc-mir-34c-2, ssc-mir-361, ssc-mir-362, ssc-mir-363-1, ssc-mir-363-2, ssc-mir-365-1, ssc-mir-365-2, ssc-mir-371, ssc-mir-374a, ssc-mir-374b, ssc-mir-378-1, ssc-mir-378-2, ssc-mir-378b, ssc-mir-382, ssc-mir-423, ssc-mir-425, ssc-mir-429, ssc-mir-4331-1, ssc-mir-4332, ssc-mir-4334, ssc-mir-451, ssc-mir-455, ssc-mir-486-1,
ssc-mir-486-2, ssc-mir-491, ssc-mir-497, ssc-mir-499, ssc-mir-500, ssc-mir-504, ssc-mir-505, ssc-mir-532, ssc-mir-574, ssc-mir-664, ssc-mir-676-1, ssc-mir-676-2, ssc-mir-6782, ssc-mir-7-1, ssc-mir-7-2, ssc-mir-7134, ssc-mir-7137, ssc-mir-744, ssc-mir-769, ssc-mir-7857, ssc-mir-885, ssc-mir-9-1, ssc-mir-9-2, ssc-mir-9-3, ssc-mir-92a-1,
ssc-mir-92a-2, ssc-mir-92b, ssc-mir-935, ssc-mir-96, ssc-mir-9784-1, ssc-mir-9784-2, ssc-mir-9785, ssc-mir-9786-1, ssc-mir-9786-2, ssc-mir-9787, ssc-mir-9788-1, ssc-mir-9788-2, ssc-mir-9789, ssc-mir-9790, ssc-mir-9791-1, ssc-mir-9791-2, ssc-mir-9792, ssc-mir-9793, ssc-mir-9794, ssc-mir-9795, ssc-mir-9796, ssc-mir-9797, ssc-mir-9798, ssc-mir-9799, ssc-mir-98,
ssc-mir-9800, ssc-mir-9801, ssc-mir-9802, ssc-mir-9803, ssc-mir-9804, ssc-mir-9805, ssc-mir-9806-1, ssc-mir-9806-2, ssc-mir-9806-3, ssc-mir-9806-4, ssc-mir-9807, ssc-mir-9808, ssc-mir-9809, ssc-mir-9810, ssc-mir-9811, ssc-mir-9812, ssc-mir-9813, ssc-mir-9814, ssc-mir-9815, ssc-mir-9816, ssc-mir-9817, ssc-mir-9818, ssc-mir-9819, ssc-mir-9820, ssc-mir-9821,
ssc-mir-9822, ssc-mir-9823, ssc-mir-9824, ssc-mir-9825, ssc-mir-9826, ssc-mir-9827, ssc-mir-9828-1, ssc-mir-9828-2, ssc-mir-9828-3, ssc-mir-9829, ssc-mir-9830, ssc-mir-9831, ssc-mir-9832, ssc-mir-9833, ssc-mir-9834, ssc-mir-9835, ssc-mir-9836, ssc-mir-9837, ssc-mir-9838, ssc-mir-9839, ssc-mir-9840, ssc-mir-9841, ssc-mir-9842, ssc-mir-9843, ssc-mir-9844,
ssc-mir-9845-1, ssc-mir-9845-2, ssc-mir-9845-3, ssc-mir-9845-4, ssc-mir-9845-5, ssc-mir-9845-6, ssc-mir-9846, ssc-mir-9847-1, ssc-mir-9847-2, ssc-mir-9848, ssc-mir-9849, ssc-mir-9850, ssc-mir-9851, ssc-mir-9852, ssc-mir-9853-1, ssc-mir-9853-2, ssc-mir-9854, ssc-mir-9855-1, ssc-mir-9855-2, ssc-mir-9856, ssc-mir-9857, ssc-mir-9858, ssc-mir-9859, ssc-mir-9860, ssc-mir-9861,
ssc-mir-9862, ssc-mir-99a, ssc-mir-99b
